Q961A1
Drosophila melanogaster, GTRD 18.06

Method: at least one ChIP-seq meta-cluster of the factor in the promoter, -1000 to +100 bp from the transcription start site

Bound genes (3015):
14-3-3zeta 4E-T a aay ab Abca3 abd-A Abd-B Abl Abp1 abs Ac76E Ac78C Acbp1 Acbp2 ACC AcCoAS Ace Acsl Act57B Act5C Actn Ada2b Adar ADD1
Adgf-A Adgf-A2 Adk2 Aduk Ae2 AGO1 Agpat3 Agpat4 agt Ak3 Akap200 akirin Akt Ald1 Aldh Aldh7A1 Alh Alp12 alph alpha-Est10 alpha-Est7 alpha-Est9 alpha-Man-Ia alphaTub84B AMPdeam
Amph AMPKalpha Amun Ance-5 anne AnxB10 AnxB11 AnxB9 aop aos AOX1 ap AP-1-2beta AP-1gamma Apc Aplip1 Apoltp app Appl Aps apt ara aralar1 Arc1 Arc2
Arf1 Arf6 ArfGAP3 Argk1 ari-1 Arl4 arm Arms arr aru asf1 ash2 ASPP AspRS asRNA:bsAS asRNA:CR17025 asRNA:CR42547 asRNA:CR43243 asRNA:CR43257 asRNA:CR43425 asRNA:CR43426 asRNA:CR43466 asRNA:CR43467 asRNA:CR43481 asRNA:CR43629
asRNA:CR43833 asRNA:CR43889 asRNA:CR43898 asRNA:CR43957 asRNA:CR44019 asRNA:CR44031 asRNA:CR44114 asRNA:CR44124 asRNA:CR44169 asRNA:CR44293 asRNA:CR44321 asRNA:CR44340 asRNA:CR44367 asRNA:CR44375 asRNA:CR44416 asRNA:CR44429 asRNA:CR44512 asRNA:CR44866 asRNA:CR44892 asRNA:CR44982 asRNA:CR44989 asRNA:CR44996 asRNA:CR45026 asRNA:CR45108 asRNA:CR45121
asRNA:CR45132 asRNA:CR45133 asRNA:CR45134 asRNA:CR45135 asRNA:CR45175 asRNA:CR45281 asRNA:CR45396 asRNA:CR45520 asRNA:CR45525 asRNA:CR45549 asRNA:CR45612 asRNA:CR45620 asRNA:CR45621 asRNA:CR45623 asRNA:CR45714 asRNA:CR45804 asRNA:CR45865 asRNA:CR45868 asRNA:CR45874 asRNA:CR45895 asRNA:CR46055 asRNA:CR46067 asRNA:CR46082 asRNA:CR46093 asRNA:CR46104
asRNA:CR46255 asRNA:CR46263 ast Asx Atet Atg13 Atg18a Atg3 Atg8a atl atos ATP8B Atpalpha ATPsynbeta ATPsynC ATPsynE ATPsynF Atu Atx2 Atxn7 aus ave Aven Axn axo
Axud1 B-H1 B-H2 B4 B52 bab2 babos Bacc ball Bap170 Bap60 bark bbg bbx BCAS2 Bcat BCL7-like bcn92 be beat-Ia beat-IIb beat-IIIc Best1 Bet3 beta-Man
beta-PheRS betaCOP betaTub97EF bi bic Bicra Bin1 bin3 bip1 blot blow blw BNIP3 bnl boi bol bon BORCS5 BORCS6 BORCS7 bou bowl br brat Brca2
brk bru2 bru3 bs bsd Bsg BTBD9 BtbVII btd Btk Btnd btsz Bub1 BubR1 Bug22 bun bves Bx by bys c11.1 c12.1 c12.2 C15 C1GalTA
Ca-alpha1T cac cact cad Cad86C Cad87A Cad96Ca CadN Cadps Caf1-180 Caf1-55 CAH7 CAHbeta CalpA Calr Calx Cam CaMKII CanB CAP Caper Capr caps capu car
cas CASK caup cav Cbp20 Cbs cbt Ccdc85 CCT8 CDase Cdc37 Cdc42 Cdk12 Cdk4 ced-6 CenB1A CenG1A Cftr CG10019 CG10026 CG10055 CG10098 CG10126 CG10139 CG10165
CG10283 CG10286 CG10321 CG10332 CG10336 CG10348 CG10353 CG10365 CG10433 CG10444 CG10445 CG10462 CG10466 CG10479 CG10512 CG10527 CG10543 CG10565 CG10581 CG10600 CG10602 CG10631 CG10660 CG10731 CG1074
CG10802 CG10804 CG10863 CG10864 CG1092 CG10949 CG10958 CG10962 CG11030 CG11034 CG11076 CG11085 CG11109 CG11151 CG11180 CG11294 CG11357 CG11362 CG11367 CG11382 CG11403 CG1146 CG11498 CG11523 CG11655
CG11658 CG11686 CG11714 CG11737 CG11779 CG11788 CG11791 CG11825 CG11857 CG11882 CG11883 CG11885 CG11927 CG11961 CG11964 CG12010 CG12054 CG12057 CG12096 CG12104 CG12112 CG12115 CG12128 CG12159 CG12177
CG12224 CG12236 CG12237 CG12290 CG12402 CG12567 CG12608 CG12643 CG12698 CG12730 CG12744 CG12768 CG12769 CG12828 CG12862 CG12863 CG12869 CG12877 CG12895 CG12929 CG12935 CG12974 CG13001 CG13004 CG13073
CG13085 CG13096 CG13117 CG13124 CG13168 CG13204 CG13220 CG13252 CG13334 CG13339 CG13380 CG13430 CG1344 CG13484 CG13501 CG13506 CG13531 CG1354 CG13585 CG1360 CG13603 CG13631 CG13654 CG13692 CG13707
CG13743 CG13771 CG13784 CG13868 CG13893 CG13894 CG13895 CG13896 CG13907 CG13917 CG13937 CG13954 CG13970 CG13982 CG14050 CG14053 CG14085 CG14132 CG1416 CG14186 CG14223 CG14227 CG14253 CG14273 CG14292
CG1440 CG14408 CG14411 CG14414 CG14434 CG14441 CG14448 CG14450 CG14478 CG14502 CG14505 CG14629 CG14641 CG14645 CG14696 CG14757 CG14762 CG14767 CG14795 CG14982 CG14995 CG15019 CG15027 CG15046 CG15071
CG15082 CG15097 CG15107 CG15117 CG15120 CG15160 CG15209 CG15211 CG15236 CG15247 CG15308 CG15365 CG15445 CG15528 CG15601 CG15611 CG15717 CG1572 CG15728 CG15739 CG15743 CG15747 CG15767 CG15771 CG1578
CG15784 CG15861 CG15894 CG1607 CG1628 CG1640 CG1662 CG16700 CG16717 CG16721 CG1677 CG16779 CG16903 CG1695 CG16972 CG17002 CG1703 CG17059 CG17078 CG17110 CG17124 CG17271 CG17321 CG17328 CG17364
CG17486 CG17490 CG17493 CG17544 CG17574 CG17600 CG1764 CG17646 CG17681 CG17683 CG17746 CG17754 CG17760 CG17786 CG17834 CG17883 CG17928 CG17977 CG18011 CG18135 CG18170 CG1824 CG18259 CG18547 CG18549
CG18596 CG18659 CG18766 CG18809 CG1907 CG1910 CG1927 CG1998 CG2003 CG2017 CG2059 CG2201 CG2211 CG2225 CG2246 CG2247 CG2258 CG2310 CG2519 CG2533 CG2540 CG2641 CG2691 CG2747 CG2765
CG2841 CG2852 CG2854 CG2865 CG2889 CG2909 CG2924 CG2930 CG2993 CG30015 CG30046 CG30089 CG3009 CG30099 CG30105 CG30122 CG30156 CG30159 CG30183 CG30283 CG30289 CG30344 CG30349 CG3036 CG3038
CG30394 CG30395 CG30472 CG30496 CG3061 CG3085 CG3097 CG31021 CG31038 CG3104 CG31041 CG3107 CG31075 CG31098 CG31125 CG31140 CG31141 CG31145 CG31176 CG31183 CG31211 CG31230 CG31279 CG31287 CG31344
CG31445 CG31522 CG31626 CG3163 CG31635 CG31637 CG31650 CG31673 CG31674 CG31676 CG31688 CG31705 CG31710 CG31729 CG31743 CG31759 CG31808 CG31886 CG3191 CG31957 CG31998 CG32017 CG32032 CG32066 CG32115
CG32161 CG32182 CG32221 CG3224 CG32243 CG32264 CG32313 CG32369 CG32407 CG32425 CG32452 CG32473 CG32512 CG32547 CG32573 CG32590 CG32645 CG32720 CG32767 CG3277 CG32772 CG32795 CG32813 CG32816 CG32982
CG33111 CG33120 CG33144 CG33155 CG33169 CG33170 CG33181 CG3337 CG33453 CG33465 CG33474 CG33523 CG3358 CG33647 CG33672 CG33695 CG3376 CG33791 CG3386 CG33914 CG33932 CG33947 CG33995 CG34015 CG34029
CG3407 CG34126 CG34133 CG34136 CG34164 CG34228 CG34253 CG34288 CG34310 CG34331 CG34347 CG34348 CG34370 CG34376 CG34386 CG34408 CG34417 CG34434 CG3548 CG3625 CG3626 CG3632 CG3638 CG3651 CG3719
CG3726 CG3770 CG3788 CG3823 CG3829 CG3842 CG3862 CG3918 CG3919 CG3961 CG40006 CG40045 CG40228 CG41099 CG4119 CG41378 CG4174 CG4199 CG42238 CG42240 CG42258 CG42260 CG42324 CG42327 CG42331
CG42336 CG42340 CG42353 CG4238 CG42445 CG42488 CG42507 CG42512 CG42516 CG42524 CG42534 CG42542 CG42613 CG42637 CG42663 CG4267 CG42671 CG42673 CG42674 CG42709 CG42724 CG42784 CG42788 CG42806 CG42810
CG4286 CG4293 CG4294 CG4297 CG43051 CG43062 CG43074 CG43102 CG43110 CG43116 CG43229 CG43293 CG43341 CG43347 CG43389 CG4360 CG43658 CG43736 CG43795 CG43845 CG43867 CG44000 CG44001 CG44004 CG44006
CG44325 CG4455 CG4467 CG44774 CG44836 CG44838 CG4496 CG45085 CG45086 CG45087 CG45092 CG45218 CG45263 CG45428 CG4586 CG4598 CG4612 CG4629 CG4630 CG46306 CG46308 CG46309 CG46310 CG46314 CG46315
CG46319 CG46321 CG4733 CG4766 CG4860 CG4914 CG4928 CG4949 CG4968 CG4970 CG4991 CG4995 CG5004 CG5056 CG5068 CG5087 CG5116 CG5149 CG5151 CG5180 CG5191 CG5235 CG5254 CG5381 CG5390
CG5439 CG5455 CG5504 CG5535 CG5541 CG5577 CG5611 CG5674 CG5704 CG5707 CG5708 CG5715 CG5721 CG5793 CG5815 CG5823 CG5828 CG5853 CG5880 CG5885 CG5888 CG5902 CG5916 CG5946 CG5953
CG5966 CG5973 CG5986 CG6006 CG6040 CG6044 CG6094 CG6106 CG6126 CG6163 CG6225 CG6231 CG6287 CG6293 CG6329 CG6330 CG6333 CG6357 CG6424 CG6465 CG6550 CG6621 CG6650 CG6656 CG6693
CG6695 CG6726 CG6785 CG6833 CG6847 CG6867 CG6891 CG6908 CG6923 CG6959 CG6961 CG6966 CG6983 CG7024 CG7029 CG7120 CG7148 CG7149 CG7227 CG7231 CG7255 CG7326 CG7368 CG7378 CG7408
CG7430 CG7458 CG7460 CG7530 CG7565 CG7600 CG7655 CG7656 CG7692 CG7694 CG7720 CG7778 CG7781 CG7879 CG7881 CG7884 CG7900 CG7920 CG7943 CG7966 CG7985 CG8003 CG8004 CG8026 CG8034
CG8036 CG8046 CG8051 CG8112 CG8132 CG8155 CG8173 CG8176 CG8180 CG8249 CG8306 CG8389 CG8399 CG8414 CG8419 CG8441 CG8468 CG8500 CG8531 CG8547 CG8586 CG8635 CG8738 CG8745 CG8814
CG8892 CG8929 CG9003 CG9008 CG9062 CG9095 CG9114 CG9166 CG9171 CG9175 CG9205 CG9281 CG9304 CG9328 CG9331 CG9344 CG9360 CG9380 CG9399 CG9416 CG9547 CG9663 CG9674 CG9717 CG9752
CG9776 CG9784 CG9815 CG9839 CG9849 CG9896 CG9920 CG9921 CG9932 CG9945 chas chb Chc Chchd2 CheA56a CheB38c CheB93b cher CHES-1-like chic chico chif chinmo chk CHKov1
chn Chrac-16 chrb Chsy ci cib cic cindr Cip4 Cipc Cka CkIalpha CkIIbeta ckn Clamp CLIP-190 Cln7 ClpP clu CNBP cnc cnn cno Cnx14D Col4a1
comm comm2 Con conv cora CoRest Corp Cortactin corto COX6B COX7AL2 COX7C Cp110 Cph cpo Cpr Cpsf160 CR10102 CR18228 CR33222 CR43142 CR43158 CR43240 CR43361 CR43687
CR43688 CR45716 crb crc CrebA CrebB croc crol CROT Csk CSN6 Csp CstF64 csw ct Ctl2 Ctns ctp ctrip CtsK1 CtsL1 CtsL4 cu cue Cul1
Cul3 Cul5 cup cv-2 cv-d cwo CycB CycD CycE Cyp1 Cyp12c1 Cyp4ae1 Cyp4e2 Cyp6a17 Cyp6a20 Cyp6a23 Cyp6a8 Cyp6a9 Cyp6v1 Cyp9c1 Cypl Cyt-b5 Cyt-b5-r Cyt-c-p D
D19B D2hgdh da dac Dad dally dan danr dap daw Daxx dbo dbr Ddr Deaf1 Debcl Dek Delta Desat1 Df31 Dfd Dg Dgk Dgp-1 Dh44-R2
Dhc64C Dhdds Dhit Dhpr Diap1 Dic1 didum Diedel Dif Dip-B DIP-epsilon DIP2 Dis3 disco disco-r dl dlg1 Dll dmGlut dmpd dmt Dmtn DnaJ-H dnc dnr1
Doa Doc1 Doc2 Doc3 dod Dp Dp1 dpa DPCoAC Dph4 Dpm3 dpp Dpp10 dpr1 dpr13 dpr14 dpr4 Dr Drat Dredd Drep2 Drgx drk drm drn
Droj2 drongo Drp1 Dscam1 Dsp1 dsx dsx-c73A DUBAI dup dve Dyb Dyrk2 Dyrk3 Dyro Dys Dysb E(bx) E(Pc) e(r) E(spl)m3-HLH E(spl)m7-HLH E(spl)mbeta-HLH E(spl)mdelta-HLH E23 E2f1
E5 Eaf eas east ebd1 ec Echs1 EcR ed Edc3 Edem2 edl EDTP eEF1alpha1 eEF1alpha2 eEF1delta eEF5 eff Efr eg Egfr Eglp1 Eglp4 egr eIF2A
eIF2Bepsilon eIF3a eIF3b eIF3h eIF3l eIF4A eIF4E1 eIF4G2 eIF4H1 Eip63E Eip63F-1 Eip74EF Eip75B Eip78C Eip93F Ekar elav elB EloB Elp2 Elp6 emb emc EMC7 emp
ems en ena enc EndoA EndoGI endos EndoU Eno Enoph eRF1 erm Ero1L ERp44 ERR Esyt2 et Ets21C eve ex exex Exn Exo84 ey eya
eyg Faa fabp fal FAM21 fand Fas2 Fas3 FASN1 Fatp3 fax FBgn0001981 FBgn0003328 FBgn0003888 FBgn0004364 FBgn0016080 FBgn0021818 FBgn0025683 FBgn0025687 FBgn0026370 FBgn0028993 FBgn0031842 FBgn0033075 FBgn0033356 FBgn0035707
FBgn0035987 FBgn0036125 FBgn0037636 FBgn0038341 FBgn0039959 FBgn0040813 FBgn0050456 FBgn0050497 FBgn0053199 FBgn0058178 FBgn0082953 FBgn0086031 FBgn0086080 FBgn0086081 FBgn0259700 FBgn0259822 FBgn0260441 FBgn0261014 FBgn0261353 FBgn0261381 FBgn0263039 FBgn0263740 FBgn0263755 FBgn0264751 FBgn0265191
FBgn0265434 FBgn0266421 FBgn0266526 FBgn0267912 FBgn0284250 FBgn0285962 fbp fd102C fd96Cb FeCH fend FER Fer1HCH Fer2LCH Fhos Fib Fibp Fic Fili Fim Fit1 fj Fkbp14 Fkbp59 flap
fliI Flo2 Fmo-2 Fmr1 fng fog foi fok for FoxK foxo fray frj Frl frtz fru fry fs(1)h Fsn ftz-f1 Fuca FucT6 Fur2 fy fz
fz2 fzr g G9a Gadd45 Gagr Gale galectin Galk Galphaf Galphai Galphao Galphaq Galt Gapdh2 gas gb Gbeta13F Gbs-70E Gbs-76A gce gcm2 Gdap2 Gdh GEFmeso
geko Gel gem Gfat2 Ggt-1 GILT1 GILT3 gish Git gkt GLaz GlcAT-P GlcAT-S glec Glg1 Gli GlnRS glob1 GLS Glut1 Glut4EF Glyat Glyp Gmap Gnf1
gol Golgin97 Got2 Gp150 Gpat4 Gpdh1 Gpo1 gpp Gprk1 grass grh Grip Grip84 grk grn grnd gro grp grsm Gs1 Gs2 gsb gsb-n Gsc GstD1
GstD3 GstD9 GstE11 GstE12 GstE3 GstE7 GstE8 GstO1 GstO3 GstS1 GstT1 GstT2 GstT3 GstT4 GstZ2 gudu Gug gukh gw Gyc76C Gycbeta100B Gyf H15 Hacd2 Hacl
ham hang Haspin hbt HDAC1 HDAC4 HDAC6 hdly heca Hel25E heph HERC2 Herp Hers Hex-A Hexo2 HGTX hh hid Hil Hipk His-Psi:CR33805 His2A:CG33865 His2Av His3.3B
His3:CG33866 Hk HmgD Hmgs HmgZ Hml Hmt4-20 Hnf4 hng2 hoe1 homer how Hph hpo HPS4 Hr3 Hr38 Hr4 Hrb87F Hrb98DE hrm Hsc70-3 Hsc70-4 Hsc70-5 Hsp22
Hsp26 Hsp27 Hsp68 Hsp70Ba HSPC300 hth htk htl HtrA2 hts Hus1-like HUWE1 hwt Hydr1 Idgf1 Idgf2 Idgf6 Idh ifc Ifrd1 Ilk Ilp8 IM18 imd Imp
ImpL2 inaF-D inc Indy ine Inos INPP5E insc IntS6 inv Invadolysin Inx2 IP3K1 IP3K2 Ip6k IPIP Ir48c Ir60e Irc Irk1 Iswi Itgbn ITP Itpr jagn
jar Jarid2 Jasper jdp Jhbp3 Jheh1 Jheh2 JhI-21 JhI-26 jigr1 jim jing jp jtb jumu Jupiter jvl Kah kairos Kal1 Kank Kap3 Karl Kat60 kay
Kdm2 Kdm3 Kdm5 Keap1 kek1 ken Khc-73 Kif3C kirre kis klar klg Klp98A klu kn ko KP78a KP78b Kpc1 Kr kra KrT95D ktub kud kug
kuk kuz l(1)10Bb l(1)G0196 l(1)G0289 l(1)G0320 l(1)G0469 l(2)03659 l(2)34Fd l(2)k01209 l(3)05822 l(3)73Ah l(3)L1231 l(3)neo38 La lab Lam lama Lamp1 LanA LanB2 Lar larp lawc lbe
lbl lbm LBR Ldh lds Leash lectin-22C LeuRS-m lic lig Lim1 lin-28 lin-52 Liprin-alpha Liprin-gamma Lk6 LManI LManII Lmpt lms lncRNA:bxd lncRNA:CR30055 lncRNA:CR31044 lncRNA:CR31840 lncRNA:CR32027
lncRNA:CR32111 lncRNA:CR32218 lncRNA:CR32385 lncRNA:CR32582 lncRNA:CR32658 lncRNA:CR32660 lncRNA:CR32773 lncRNA:CR33987 lncRNA:CR34335 lncRNA:CR42549 lncRNA:CR42719 lncRNA:CR42794 lncRNA:CR43130 lncRNA:CR43144 lncRNA:CR43148 lncRNA:CR43242 lncRNA:CR43280 lncRNA:CR43287 lncRNA:CR43399 lncRNA:CR43431 lncRNA:CR43459 lncRNA:CR43492 lncRNA:CR43493 lncRNA:CR43498 lncRNA:CR43626
lncRNA:CR43641 lncRNA:CR43642 lncRNA:CR43644 lncRNA:CR43650 lncRNA:CR43651 lncRNA:CR43654 lncRNA:CR43724 lncRNA:CR43836 lncRNA:CR43837 lncRNA:CR43856 lncRNA:CR43857 lncRNA:CR43862 lncRNA:CR43870 lncRNA:CR43878 lncRNA:CR43900 lncRNA:CR43907 lncRNA:CR43929 lncRNA:CR43945 lncRNA:CR43963 lncRNA:CR43983 lncRNA:CR44016 lncRNA:CR44032 lncRNA:CR44034 lncRNA:CR44092 lncRNA:CR44103
lncRNA:CR44127 lncRNA:CR44133 lncRNA:CR44146 lncRNA:CR44178 lncRNA:CR44206 lncRNA:CR44209 lncRNA:CR44276 lncRNA:CR44285 lncRNA:CR44299 lncRNA:CR44334 lncRNA:CR44339 lncRNA:CR44392 lncRNA:CR44411 lncRNA:CR44440 lncRNA:CR44444 lncRNA:CR44458 lncRNA:CR44498 lncRNA:CR44499 lncRNA:CR44507 lncRNA:CR44522 lncRNA:CR44526 lncRNA:CR44531 lncRNA:CR44544 lncRNA:CR44568 lncRNA:CR44593
lncRNA:CR44619 lncRNA:CR44649 lncRNA:CR44652 lncRNA:CR44655 lncRNA:CR44667 lncRNA:CR44679 lncRNA:CR44713 lncRNA:CR44714 lncRNA:CR44715 lncRNA:CR44717 lncRNA:CR44727 lncRNA:CR44733 lncRNA:CR44749 lncRNA:CR44754 lncRNA:CR44758 lncRNA:CR44759 lncRNA:CR44760 lncRNA:CR44762 lncRNA:CR44763 lncRNA:CR44766 lncRNA:CR44809 lncRNA:CR44816 lncRNA:CR44842 lncRNA:CR44868 lncRNA:CR44889
lncRNA:CR44904 lncRNA:CR44917 lncRNA:CR44918 lncRNA:CR44933 lncRNA:CR44938 lncRNA:CR44966 lncRNA:CR44974 lncRNA:CR44999 lncRNA:CR45018 lncRNA:CR45054 lncRNA:CR45117 lncRNA:CR45118 lncRNA:CR45165 lncRNA:CR45168 lncRNA:CR45181 lncRNA:CR45183 lncRNA:CR45187 lncRNA:CR45196 lncRNA:CR45221 lncRNA:CR45265 lncRNA:CR45267 lncRNA:CR45280 lncRNA:CR45297 lncRNA:CR45355 lncRNA:CR45363
lncRNA:CR45393 lncRNA:CR45400 lncRNA:CR45433 lncRNA:CR45463 lncRNA:CR45474 lncRNA:CR45480 lncRNA:CR45500 lncRNA:CR45517 lncRNA:CR45530 lncRNA:CR45531 lncRNA:CR45552 lncRNA:CR45564 lncRNA:CR45566 lncRNA:CR45582 lncRNA:CR45595 lncRNA:CR45602 lncRNA:CR45609 lncRNA:CR45610 lncRNA:CR45638 lncRNA:CR45650 lncRNA:CR45659 lncRNA:CR45668 lncRNA:CR45681 lncRNA:CR45684 lncRNA:CR45724
lncRNA:CR45755 lncRNA:CR45756 lncRNA:CR45758 lncRNA:CR45793 lncRNA:CR45805 lncRNA:CR45906 lncRNA:CR45911 lncRNA:CR45914 lncRNA:CR45922 lncRNA:CR45936 lncRNA:CR45938 lncRNA:CR45939 lncRNA:CR45962 lncRNA:CR45973 lncRNA:CR45997 lncRNA:CR46006 lncRNA:CR46085 lncRNA:CR46090 lncRNA:CR46094 lncRNA:CR46102 lncRNA:CR46196 lncRNA:CR46204 lncRNA:CR46249 lncRNA:CR46322 lncRNA:CR46336
lncRNA:Hsromega lncRNA:iab8 lncRNA:let7C lncRNA:marge Lnpk loaf lobo loco lola lolal Lpin LpR2 Lrp4 LRR Lrrk LysX lz M6 M7BP mab-21 mael Maf1 mago magu mam
mamo mars Mat1 mats Mau2 mav mbc mbl Mbs Mcm2 Mcr Mct1 MCU Mec2 MED10 MED15 MED19 MED21 MED25 MED8 Mef2 Megf8 mei-P26 Meics Mekk1
Meltrin Membrin Men MEP-1 Mes2 MESR3 MESR4 Mettl3 mew mfas Mfe2 mfr MFS10 MFS14 MFS17 Mgat4a mgl Mgstl mib1 Mic26-27 mid Miga milt mino miple2
mir-14 mir-2496 mir-275 mir-279 mir-282 mir-2b-2 mir-303 mir-305 mir-34 mir-3643 mir-4942 mir-4949 mir-4955 mir-4958 mir-4962 mir-4968 mir-4977 mir-4978 mir-4981 mir-4985 mir-8 mir-9370 mir-9374 mir-9377 mir-954
mir-982 mir-986 mirr Mkp3 mld mlt Mmp1 Mmp2 Mms19 mnd Mnt Mob2 Moca-cyp Moe mol Mondo moody mor MP1 Mpc1 Mpcp2 mri mrj Mrm2 Mrp4
mRpL11 mRpL13 mRpL17 mRpL2 mRpL34 mRpL43 mRpL47 mRpL53 mRpS21 mRpS26 mRpS6 mrt msi msl-1 Msp300 mspo msps MsrA mt:ATPase6 mt:ATPase8 mt:ND4L mt:tRNA:Asp-GTC mt:tRNA:Lys-CTT mt:tRNA:Pro-TGG mt:tRNA:Ser-TGA
MTA1-like Mtap mtd MTF-1 mtgo mth mthl1 mthl10 mthl14 mthl3 mthl5 Mtl MtnA mtSSB mub mura Mvk Mvl mwh mxt Myc Myd88 myo Myo31DF MYPT-75D
mys NaCP60E Nadk1a Nadk1b Naglu nanos NANS NaPi-III Naprt NAT1 Naxe Ncc69 nclb ND-B8 ND-MLRQ ND-SGDH Ndae1 Neb-cGP nebu Nedd4 nej Nek2 Nelf-A Nelf-E nemy
Nepl19 Nepl20 Nepl4 nero NetA NetB neur Nf-YA Nf-YB Nf-YC NFAT NijA Nin NK7.1 NKAIN nkd Nmda1 Nmdar1 Nmdmc Nna1 Nnf1a noc nocte nod noi
Nop17l Nop56 Nopp140 Nost Not1 Npc2a Npl4 Nprl3 Nrt nrv1 nrv2 nrv3 Nrx-IV nsl1 Nt5b Nt5c NT5E-2 Ntan1 Ntf-2 NTPase nub NUCB1 nudC nuf Nufip
numb Nup205 Nup214 Nup35 Nup37 Nup44A Nup50 Nup58 Nup98-96 Nxf3 nxf4 oaf Oat Oatp58Dc Oatp74D oc ocm Ocrl Octbeta2R Oda Ogdh Ogg1 ogre olf186-M olf413
Oli ome opa Optix Or88a Orai Orct orion osi OstDelta otk OtopLa OtopLc otp otu out ova OXA1L oys p24-1 p38b P58IPK P5CDh1 P5cr-2 Paics
Paip1 Paip2 Pak Pal1 pan PAN3 papi Papss par-1 Parg pasi2 Pat1 path Patronin Pax pb Pbp49 Pc PCB Pcyt1 PDCD-5 Pdcd4 Pde11 Pde6 Pde8
pdgy Pdk1 pdm2 pdm3 Pdp1 peb PEK Pepck1 per pes Pex1 Pez Pfrx Pgk Pglym78 PGRP-LA PGRP-LB PGRP-LC PGRP-LD PGRP-LE PGRP-LF ph-d ph-p PH4alphaEFB PhKgamma
Phs phtf phu PI31 Pi3K68D Pi3K92E pic pico Piezo PIG-K pigs Pino pita pk Pka-R2 pkaap Pkc98E PKD Pkn PlexA PlexB Plp plum Pms2 pnr
pnt pnut pod1 PolD1 PolE1 PolI Polr1D Polr2F Polr2I Pomp Pop1 Pop4 Poxm Pp1-87B Ppa ppk29 Ppn prage prd Prestin PRL-1 prod Prosap Prp16 Prps
Prx2 Prx5 Prx6c ps Psa Psc PsGEF psq ptc Pten Ptip Ptp4E Ptp61F Ptp99A Ptpmeg2 Ptx1 Pu puc pum puml Pur-alpha Pus1 Pvf1 Pvf2 Pvr
px pxb PXo pyd pyd3 PyK Pym pyr pzg qsm r2d2 Rab1 Rab18 Rab26 Rab30 Rab5 Rab8 RabGGTa Rac2 Rack1 Rad51D Raf RAF2 Rala Ranbp16
RanBPM Rap1 RapGAP1 ras raskol Rassf rau raw Rbbp5 Rbfox1 Rbp9 Rca1 Rcd-1 Rcd2 rdgA rdgB rdgBbeta rdgC Rdh1 rdx red ReepA Reg-2 Reg-5 Regnase-1
regucalcin rempA repo REPTOR REPTOR-BP retn Rgk1 Rgl rgn rgr Rh5 Rhau rhea rho rho-6 Rho1 RhoGAP100F RhoGAP16F RhoGAP18B RhoGAP68F RhoGAP71E RhoGAPp190 RhoL RhoU rib
ric8a rictor Rift Rim rin RIOK2 Ripalpha Rlb1 Rm62 Rme-8 rn RNASEK RnpS1 ro robo1 robo2 Roe1 Rok rols roq rost Rox8 RPA1 Rph RpL10
RpL11 RpL13A RpL14 RpL15 RpL18A RpL22 RpL23 RpL3 RpL30 RpL31 RpL32 RpL34b RpL35 RpL36A RpL37-1 RpL38 RpL4 RpL41 RpL5 RpL7 RpL7-like RpL7A RpLP2 Rpn10 Rpn6
Rpn8 Rpp20 rpr RpS11 RpS14a RpS15Aa RpS16 RpS17 RpS19a RpS2 RpS20 RpS21 RpS27 RpS28b RpS29 RpS30 RpS3A RpS4 RpS5a RpS6 Rrp40 Rrp5 Rsbp15 Rsf1 RSG7
Rtca Rtel1 Rtf1 RtGEF Rtnl1 rtv Rubicon rudhira rumi rump run rut RyR S6KL SAK salm salr Sam-S SamDC Samuel Sans Sar1 Sarm sax sbb
Sbds Sc2 sca scaf SCaMC SCCRO3 scf Sclp scny Scr scra scramb1 scrib scrt Scsalpha1 Scsalpha2 scyl sd Sdb sdt sea Sec16 Sec24CD Sec61alpha Sec61beta
Sec61gamma Secp43 SecS sei SelG Sema1a Sema1b Sema2b Sema5c senju sens-2 Ser sesB Sesn Set Set2 Set8 Setd3 sev Sf3a1 Sf3b6 sff Sfmbt Sfp26Ad Sfxn1-3
Sfxn2 sgg sgll Sgsh Sgt1 Sh3beta SH3PX1 shakB shd shep shf shi Shmt shn shop shot Shrm sick side-V sif Sik2 sima Sin3A Sirt2 Sirt4
Sirup siz SK skd SKIP skl SkpA sktl sky slbo Slc45-1 SLC5A11 slgA Slh Slik Slmap slmo slou slp1 slp2 Slu7 slv sm smal smash
SMC1 SmD3 smg smid smo smp-30 Smr Sms SMSr Smyd3 sn Snap29 sncRNA:430t SNF4Agamma sni Snoo snoRNA:185 snoRNA:229 snoRNA:2R:9445205 snoRNA:2R:9445410 snoRNA:CG43051-a snoRNA:Dek-a snoRNA:gcl-a snoRNA:Me18S-C1096 snoRNA:Me18S-C1968
snoRNA:Me18S-C419 snoRNA:Me18S-G1952 snoRNA:Me28S-A1322 snoRNA:Me28S-A2113 snoRNA:Me28S-A774a snoRNA:Me28S-A774b snoRNA:Me28S-C3227a snoRNA:Me28S-C3227b snoRNA:Me28S-G2173 snoRNA:Me28S-G3081a snoRNA:Me28S-U1848 snoRNA:Me28S-U2134a snoRNA:Me28S-U2134b snoRNA:Or-aca2 snoRNA:Psi18S-1275 snoRNA:Psi18S-1295 snoRNA:Psi18S-525a snoRNA:Psi28S-1153 snoRNA:Psi28S-1175a snoRNA:Psi28S-2442a snoRNA:Psi28S-2444 snoRNA:Psi28S-2648 snoRNA:Psi28S-3327a snoRNA:Psi28S-3342 snoRNA:U3:9B
snoRNA:U49:66Da snoRNA:U49:66Db Snp snRNA:LU snRNA:U1:95Ca snRNA:U4:39B snRNP-U1-70K snRNP-U1-C SNRPG sns Snx3 snz so sob Sobp Socs16D Socs36E Sod3 sog sol solo soti sowah Sox102F Sox14
Sox15 Sox21a Sox21b SoxN Sp1 Sp7 Spase22-23 Spc25 spdi SpdS Spec2 Spf30 Spf45 spi spidey spir Spn27A Spn28Db Spn28Dc Spn42Da Spn42Db Spn42Dc Spn42De Spn43Aa Spn88Ea
Spn88Eb SPoCk spoon spri sprt Sps1 Spt-I Spt20 Sptr spz sqh Sqor squ sqz sr sra Src42A Src64B SREBP Srg3 srp Srp14 Srrm1 ss ssp2
ssp3 SsRbeta Stacl stai step stg Sting stj stl stops Strica Stt3A STUB1 stumps stv stwl sty Su(dx) su(sable) Su(var)2-HP2 Su(z)2 subdued Sumo sut1 sv
Svil svp svr sw swa Swim sws Sxl Syn1 Syn2 Synj Syp Syx13 Syx16 Syx17 Syx4 t T48 tacc Taf1 TAF1B TAF1C-like Taf4 tai Tailor
tal-1A tal-2A tal-3A tal-AA Tango11 Tango5 Tao tapas Tapdelta tara Targ1 Targ2 Tbh tef Teh1 tei Ten-a Ten-m Tep2 Tep4 Tet tey TfAP-2 Tfb1 TfIIA-S
TfIIB TfIIEalpha TfIIS Tg Tgi tgo Thor ths Tie tim Tim17b Tim17b1 Tim23 tin Tina-1 tio Tip60 Tis11 tj tkv Tl Tlk Tm1 Tmem214 Tmep
tmod Tmtc3 tna Tob toc Toll-7 Tollo Tom Tom7 Top1 Top2 Top3beta tou toy TP53INP Tpi Traf4 TRAM Trap1 trbd trbl trc Treh Tret1-1 Trf2
Trf4-1 trh trio Trl Trmt112 tRNA:Ala-AGC-2-1 tRNA:Ala-CGC-1-2 tRNA:Ala-CGC-1-3 tRNA:Ala-TGC-1-1 tRNA:Arg-TCG-1-1 tRNA:Arg-TCG-2-2 tRNA:Asp-GTC-1-6 tRNA:Gln-CTG-2-5 tRNA:Glu-TTC-1-4 tRNA:Ile-AAT-2-1Psi tRNA:Ile-TAT-1-1 tRNA:Ile-TAT-1-2 tRNA:Leu-CAA-2-3 tRNA:Phe-GAA-1-7 tRNA:Pro-CGG-1-1 tRNA:Pro-CGG-2-3 tRNA:Ser-AGA-3-2 tRNA:Ser-CGA-1-3 tRNA:Thr-AGT-1-4 tRNA:Thr-AGT-1-7
tRNA:Thr-CGT-1-3 tRNA:Trp-CCA-2-2 tRNA:Trp-CCA-2-6 tRNA:Tyr-GTA-1-4 tRNA:Tyr-GTA-1-5 tRNA:Tyr-GTA-1-7 tRNA:Tyr-GTA-1-8 tRNA:Val-CAC-1-1 tRNA:Val-TAC-1-1 trol Trp1 Trpm Trx2 Trxr1 Tsen34 tsh Tsp Tsp42Ed Tsp42Ee Tsp42Ej Tsp42El Tsp5D Tsp66E Tsp74F Tspo
tsr Ttc7 Ttd14 ttk TTLL12 ttm3 tty tub tun tup tutl tweek twi twin tws twz tx tyf Ubc2 UbcE2H Ube3a Ubi-p5E Ubi-p63E Ubqn Ubr3
Uch-L5 Uev1A Ufc1 Ufd1 Ugt302C1 Ugt303B2 Ugt316A1 Ugt317A1 Ugt35A1 Ugt35C1 Ugt49B1 Uhg1 unc unc-119 unc-13 unc-4 unc-5 Unc-76 unpg upd2 upd3 UQCR-11 UQCR-14 UQCR-Q Uros1
ush usp Usp10 Usp12-46 Usp2 Usp30 Usp32 Usp47 Usp5 Usp7 uzip Vamp7 vap vari vas velo vg Vha100-2 Vha13 Vha16-1 Vha55 Vha68-2 VhaPPA1-1 vig vimar
Vinc vir-1 vkg vlc vn Vps2 Vps33B Vps39 vri Vrp1 vsg Vsx1 Vsx2 vtd vvl w wac wake wap wapl waw wb wcy wdb wde
wdp Wdr62 Wdr92 wech wg wgn whd wit wnd wor wrd Wsck wuho wun wun2 wupA X11Lbeta Xe7 xit XNP Xrp1 yem yin yip2 yki
yrt Ythdc1 yuri Zasp52 Zcchc7 zfh1 zfh2 Zip71B Zip99C zld ZnT41F ZnT77C zormin zpg Zw
